# lysobisphosphatidic acid metabolic process

Organism: Homo sapiens
Source: Gene Ontology annotations
Aspect: biological process
Evidence codes: IBA biological aspect of ancestor; IDA direct assay; IEA electronic annotation; ISS sequence or structural similarity

The chemical reactions and pathways involving a lysobisphosphatidic acid. A lysobisphosphatidic acid is a lysophosphatidic acid having the unusual property of a phosphodiester moiety linked to positions sn-1 and sn1' of glycerol; and two additional fatty acids esterified to the glycerol head group.

Genes annotated directly (2):
- ACP6 (acid phosphatase 6, lysophosphatidic): involved in, IDA PMID:23807634; IBA
- ABHD6 (abhydrolase domain containing 6, acylglycerol lipase): involved in, ISS; IEA

Identifier: GO:2001311
Synonyms: bis(monoacylglycerol) hydrogen phosphate (BMP) metabolic process; bis(monoacylglycerol) hydrogen phosphate (BMP) metabolism; bis(monoacylglycerol) hydrogen phosphate metabolic process; bis(monoacylglycerol) hydrogen phosphate metabolism; LBPA metabolic process; LBPA metabolism
Parent terms: is a glycerophospholipid metabolic process; is a alditol phosphate metabolic process
